microRNA set: positive regulation of transcription from RNA polymerase II promoter in response to endoplasmic reticulum stress
Species: Homo sapiens
Database: miEAA, miRPathDB GO Biological process mature

microRNAs (5):
- hsa-miR-191-5p
- hsa-miR-199a-5p
- hsa-miR-214-3p
- hsa-miR-505-5p
- hsa-miR-663a
